carbohydrate derivative biosynthetic process
Gallus gallus, Gene Ontology annotations

The chemical reactions and pathways resulting in the formation of carbohydrate derivative.

Identifier: GO:1901137
Synonyms: carbohydrate derivative anabolism; carbohydrate derivative biosynthesis; carbohydrate derivative formation; carbohydrate derivative synthesis
Parent terms: is a biosynthetic process; is a carbohydrate derivative metabolic process
Child terms with annotated genes: aminoglycan biosynthetic process (18); dolichol-linked oligosaccharide biosynthetic process (16); glycoprotein biosynthetic process (210); nucleotide-sugar biosynthetic process (19); glycolipid biosynthetic process (51); glyceraldehyde-3-phosphate biosynthetic process (3); glycerol-3-phosphate biosynthetic process (1); amino sugar biosynthetic process (6); deoxyribose phosphate biosynthetic process (18); ribose phosphate biosynthetic process (95); D-xylulose 5-phosphate biosynthetic process (1); glycosyl compound biosynthetic process (13)
Aspect: biological process
Further genes annotated only to more specific terms: 383
Evidence codes: IEA electronic annotation

Genes annotated directly: involved in, IEA (6):
- LOC776992 (uridine-cytidine kinase-like 1-like)
- GFPT1 (glutamine--fructose-6-phosphate transaminase 1)
- UCKL1 (uridine-cytidine kinase 1 like 1)
- GFPT2 (glutamine-fructose-6-phosphate transaminase 2)
- ST6GALNAC1 (ST6 N-acetylgalactosaminide alpha-2,6-sialyltransferase 1)
- ST6GALNAC2 (ST6 N-acetylgalactosaminide alpha-2,6-sialyltransferase 2)
